Organism: Homo sapiens
Source: miEAA, NPInter mature

microRNAs (12):
- hsa-miR-146b-5p
- hsa-miR-7153-5p
- hsa-miR-146a-3p
- hsa-miR-10b-3p
- hsa-miR-136-3p
- hsa-miR-455-3p
- hsa-miR-1224-3p
- hsa-miR-192-3p
- hsa-miR-4458
- hsa-miR-615-3p
- hsa-miR-4500
- hsa-miR-215-5p

microRNA set: KIAA0100
